Organism: Homo sapiens
Source: Harmonizome dataset GO Biological Process Annotations 2025
Set type: biological process
Association: gene-biological process associations from curated gene annotations
Measurement: association by literature curation

Genes (7):
AQP5, SLC12A6, MYLK, SLC4A11, STK39, TRPV4, CAB39

Set: cellular hypotonic response
Any process that results in a change in state or activity of a cell (in terms of movement, secretion, enzyme production, gene expression, etc.) as a result of detection of, or exposure to, a hypotonic environment, i.e. an environment with a lower concentration of solutes than the organism or cell. (Gene Ontology, GO_0071476)
Link: http://amigo.geneontology.org/amigo/term/GO:0071476
